Organism: Xenopus laevis
Source: Gene Ontology annotations
Aspect: molecular function
Evidence codes: IEA electronic annotation

Genes annotated directly (2):
- enpp2.L: enables, IEA
- enpp2.S: enables, IEA

GO term: alkylglycerophosphoethanolamine phosphodiesterase activity
Catalysis of the reaction: H2O + 1-alkyl-sn-glycero-3-phosphoethanolamine = ethanolamine + 1-alkyl-sn-glycerol 3-phosphate.
Identifier: GO:0047391
Parent terms: is a phosphoric diester hydrolase activity
